# Fatty Acyl-CoA Biosynthesis

Organism: Homo sapiens
Source: Harmonizome dataset Reactome Pathways
Set type: pathway
Association: protein-pathway associations from curated pathways
Measurement: association by literature curation

The chemical reactions and pathways resulting in the formation of a fatty-acyl-CoA, any derivative of coenzyme A in which the sulfhydryl group is in thiolester linkage with a fatty-acyl group. (Gene Ontology, GO_0046949)

Genes (20):
ACSL3 ELOVL2 ACSL1 SLC25A1 ELOVL3 ELOVL5 FASN ELOVL6 ACLY HSD17B12 ACSL6 ACSL4 ELOVL4 ELOVL7 ACACA TECRL TECR HSD17B3 ELOVL1 ACSL5

Link: http://www.reactome.org/PathwayBrowser/#/R-HSA-75105
